PHEX (Homo sapiens): relations recorded in MSigDB transcription factor motif sets

PHEX has its expression controlled by BPTF; ETS2; FOXA1; FOXA2; FOXD1; FOXF2; FOXJ1; FOXO4; FOXQ1; GATA1; MAZ; MECOM; MEF2A; NF1; RFX1; TAL1; TCF3; ZEB1; ZIC1.